Organism: Homo sapiens
Source: DGIdb

Targets (5):
- P4HB (prolyl 4-hydroxylase subunit beta): inhibitor; ChEMBL
- MTTP (microsomal triglyceride transfer protein): inhibitor; ChEMBL, TTD, TdgClinicalTrial
- PCSK9 (proprotein convertase subtilisin/kexin type 9): PharmGKB
- APOB (apolipoprotein B): PharmGKB
- LDLR (low density lipoprotein receptor): PharmGKB

Compound: LOMITAPIDE MESYLATE
